# TG(14:0/18:1(9Z)/18:3(9Z,12Z,15Z))

Organism: Homo sapiens
Source: Harmonizome dataset HMDB Metabolites of Enzymes
Set type: metabolite
Association: protein-metabolite associations by manual literature curation
Measurement: association by literature curation

Genes (34):
- PLB1 (phospholipase B1)
- APOA5 (apolipoprotein A5)
- LIPA (lipase A, lysosomal acid type)
- APOA1 (apolipoprotein A1)
- APOC3 (apolipoprotein C3)
- MTTP (microsomal triglyceride transfer protein)
- PNPLA3 (patatin like domain 3, 1-acylglycerol-3-phosphate O-acyltransferase)
- PNPLA4 (patatin like domain 4, phospholipase and triacylglycerol lipase)
- CEL (carboxyl ester lipase)
- CD36 (CD36 molecule (CD36 blood group))
- CPT1B (carnitine palmitoyltransferase 1B)
- DGAT1 (diacylglycerol O-acyltransferase 1)
- LIPF (lipase F, gastric type)
- SLC27A1 (solute carrier family 27 member 1)
- LIPG (lipase G, endothelial type)
- CES1 (carboxylesterase 1)
- PNLIPRP2 (pancreatic lipase related protein 2 (gene/pseudogene))
- MOGAT1 (monoacylglycerol O-acyltransferase 1)
- P4HB (prolyl 4-hydroxylase subunit beta)
- CPT1A (carnitine palmitoyltransferase 1A)
- MOGAT3 (monoacylglycerol O-acyltransferase 3)
- MGLL (monoglyceride lipase)
- PNLIP (pancreatic lipase)
- APOE (apolipoprotein E)
- DGAT2 (diacylglycerol O-acyltransferase 2)
- CPT2 (carnitine palmitoyltransferase 2)
- LIPC (lipase C, hepatic type)
- MOGAT2 (monoacylglycerol O-acyltransferase 2)
- PNLIPRP1 (pancreatic lipase related protein 1)
- APOB (apolipoprotein B)
- LIPE (lipase E, hormone sensitive type)
- LPL (lipoprotein lipase)
- APOA4 (apolipoprotein A4)
- CETP (cholesteryl ester transfer protein)

Link: http://www.hmdb.ca/metabolites/HMDB42384
